Escherichia coli O139:H28 str. E24377A: curated Gene Ontology annotations
Source: UniProt-GOA
Evidence codes: IDA direct assay; IPI physical interaction; ISS sequence or structural similarity

glycerol metabolic process (biological process, GO:0006071)
- glpK (Glycerol kinase): involved in, ISS

cytoplasm (cellular component, GO:0005737)
- frmR (Transcriptional repressor FrmR): located in, ISS
- frmA (S-(hydroxymethyl)glutathione dehydrogenase): located in, ISS

plasma membrane (cellular component, GO:0005886)
- leuE (Leucine efflux protein): located in, ISS
- eamB (Cysteine/O-acetylserine efflux protein): located in, ISS

S-(hydroxymethyl)glutathione dehydrogenase (NAD+) activity (molecular function, GO:0106322)
- frmA: enables, ISS

S-(hydroxymethyl)glutathione dehydrogenase (NADP+) activity (molecular function, GO:0106321)
- frmA: enables, ISS

S-nitrosoglutathione reductase (NADH) activity (molecular function, GO:0080007)
- frmA: enables, ISS

alanine-tRNA ligase activity (molecular function, GO:0004813)
- alaS (Alanine--tRNA ligase): enables, IDA PMID:1549561

alcohol dehydrogenase (NAD+) activity (molecular function, GO:0004022)
- frmA: enables, ISS

alpha,alpha-trehalose-phosphate synthase (UDP-forming) activity (molecular function, GO:0003825)
- otsA (Trehalose-6-phosphate synthase): enables, ISS

glycerol kinase activity (molecular function, GO:0004370)
- glpK: enables, ISS

identical protein binding (molecular function, GO:0042802)
- gspD (General secretion pathway protein D): enables, IPI with UniProtKB:A7ZRJ5 PMID:19217396

magnesium ion binding (molecular function, GO:0000287)
- cof (HMP-PP phosphatase): enables, ISS

phosphatase activity (molecular function, GO:0016791)
- cof: enables, ISS

protein homodimerization activity (molecular function, GO:0042803)
- hemF (Oxygen-dependent coproporphyrinogen-III oxidase): enables, ISS
